# phospholipid transport (GO:0015914)

Organism: Drosophila melanogaster
Source: FlyEnrichr library GO Biological Process 2018
Set type: genes annotated to a Gene Ontology biological process

Genes (12):
- CG31729 (uncharacterized protein)
- slmo (slowmo)
- ATP8B (ATPase 8B)
- rdgB (retinal degeneration B)
- CG33298 (uncharacterized protein)
- ATP8A (ATPase 8A)
- CG9981 (uncharacterized protein)
- CG4301 (uncharacterized protein)
- Orp8 (Oxysterol-binding protein-related protein 8)
- CG6565 (uncharacterized protein)
- prel (preli-like)
- ScpX (Sterol carrier protein X-related thiolase)
